Paget disease of bone 6
Xenopus laevis, Alliance of Genome Resources disease annotations

A Paget's disease of bone that is characterized by adult onset of bone pain associated with polyostotic bone lesions primarily affecting the axial skeleton and that has material basis in heterozygous mutation in the ZNF687 gene on chromosome 1q21.

Identifier: DOID:0081369
Synonyms: Paget's disease of bone 6; PDB6; ZNF687-related condition
Parent terms: is a autosomal dominant disease; is a Paget disease of bone
Evidence codes: IEA electronic annotation

Associated genes (2):
- znf687.S (zinc finger protein 687 S homeolog): implicated via orthology, IEA based on ZNF687 (Hsa)
- znf687.L (zinc finger protein 687 L homeolog): implicated via orthology, IEA based on ZNF687 (Hsa)
